# Acinar cell, Pancreas, Chronic pancreatitis

Organism: Homo sapiens
Source: CellMarker 2.0
Tissue: Pancreas
Condition: Chronic pancreatitis

Marker genes (4):
- CTRB1 (chymotrypsinogen B1): experiment (PMID 34049974)
- CTRB2 (chymotrypsinogen B2): experiment (PMID 34049974)
- PRSS1 (serine protease 1): experiment (PMID 34049974)
- REG1B (regenerating family member 1 beta): experiment (PMID 34049974)

Cell Ontology: CL:0000622
Papers: A Transcriptionally Distinct Subpopulation of Healthy Acinar Cells Exhibit Features of Pancreatic Progenitors and PDAC. Cancer research 2021 (PMID 34049974)
